Relations of Homo sapiens OSBPL7 in MSigDB transcription factor motif sets, through Pathway Commons

OSBPL7 has its expression controlled by CUX1; E2F1; MAZ; NF1; PAX8; PBX1; POU1F1; POU3F2; SPI1; SPZ1; SREBF1; TCF3; TFDP1.